Organism: Sus scrofa
Source: Gene Ontology annotations
Aspect: biological process
Evidence codes: IEA electronic annotation; ISS sequence or structural similarity

Genes annotated directly (1):
- WT1 (WT1 transcription factor): involved in, IEA; ISS

GO term: visceral serous pericardium development
The progression of the visceral serous pericardium from its formation to the mature structure. The visceral serous pericardium is the inner layer of the pericardium.
Identifier: GO:0061032
Synonyms: epicardium development
Parent terms: is a animal gross anatomical part developmental process; part of pericardium development
